Organism: Homo sapiens
Source: Enrichr library Rummagene kinases
Set type: gene sets mined from supplementary tables of open-access papers
Resource: https://rummagene.com/

Genes (30):
CDH1 H3-3A BLM FANCL PRKN NOTCH3 KLHL6 RPTOR CBFB SMAD2 RAD51 MET H3-5 CTCF EGFR ARFRP1 JAK3 PRKAR1A FGF6 FOXL2 CEBPA SYK TOP2A ERRFI1 IKBKE
AXIN1 PIK3CG SOX9 XPO1 MAP2K1

Gene set: PMC9169495-cd-21-0813 Supplementary Methods And Figures suppst1-st10.docx-9-ABL2 ABL2
Study: PMC9169495
